Pathway: Aromatic L-Aminoacid Decarboxylase Deficiency
Species: Mus musculus
Database: PathWhiz, Enrichment Map gene sets
Identifier: PW000090
Note: members projected from human orthologs

Genes (3):
- Ddc (dopa decarboxylase)
- Pnmt (phenylethanolamine-N-methyltransferase)
- Th (tyrosine hydroxylase)
